Gene set: Intrauterine infections
Species: Homo sapiens
Database: Enrichr library Rare Diseases GeneRIF Gene Lists
Set type: genes associated with a disease
Resource: https://www.ncbi.nlm.nih.gov/gene/about-generif

Genes (81):
- ADM (adrenomedullin)
- AGT (angiotensinogen)
- ANXA2 (annexin A2)
- APOBEC3A (apolipoprotein B mRNA editing enzyme catalytic subunit 3A)
- BCL2 (BCL2 apoptosis regulator)
- CASP1 (caspase 1)
- CASP3 (caspase 3)
- CCL2 (C-C motif chemokine ligand 2)
- CCL20 (C-C motif chemokine ligand 20)
- CD14 (CD14 molecule)
- CD209 (CD209 molecule)
- CLEC4M (C-type lectin domain family 4 member M)
- CRH (corticotropin releasing hormone)
- CSF3 (colony stimulating factor 3)
- CTLA4 (cytotoxic T-lymphocyte associated protein 4)
- CXCL13 (C-X-C motif chemokine ligand 13)
- CXCL5 (C-X-C motif chemokine ligand 5)
- CXCL8 (C-X-C motif chemokine ligand 8)
- DEFB4A (defensin beta 4A)
- F2 (coagulation factor II, thrombin)
- F2R (coagulation factor II thrombin receptor)
- F5 (coagulation factor V)
- FCN2 (ficolin 2)
- FCN3 (ficolin 3)
- GH1 (growth hormone 1)
- H2BC11 (H2B clustered histone 11)
- HAVCR2 (hepatitis A virus cellular receptor 2)
- HLA-DQA1 (major histocompatibility complex, class II, DQ alpha 1)
- HLA-DQB1 (major histocompatibility complex, class II, DQ beta 1)
- HLA-DRB1 (major histocompatibility complex, class II, DR beta 1)
- HLA-G (major histocompatibility complex, class I, G)
- HMGB1 (high mobility group box 1)
- HSD11B1 (hydroxysteroid 11-beta dehydrogenase 1)
- HSD11B2 (hydroxysteroid 11-beta dehydrogenase 2)
- IFNG (interferon gamma)
- IGF1 (insulin like growth factor 1)
- IL10 (interleukin 10)
- IL1B (interleukin 1 beta)
- IL33 (interleukin 33)
- IL33R (interleukin 33 receptor)
- IL4 (interleukin 4)
- IL6 (interleukin 6)
- INHBA (inhibin subunit beta A)
- LEPR (leptin receptor)
- MAP2K1 (mitogen-activated protein kinase kinase 1)
- MAP2K2 (mitogen-activated protein kinase kinase 2)
- MBL2 (mannose binding lectin 2)
- MMP2 (matrix metallopeptidase 2)
- MMP9 (matrix metallopeptidase 9)
- MYD88 (MYD88 innate immune signal transduction adaptor)
- NAMPT (nicotinamide phosphoribosyltransferase)
- NOD2 (nucleotide binding oligomerization domain containing 2)
- NTN4 (netrin 4)
- PAPPA (pappalysin 1)
- PCDH12 (protocadherin 12)
- PGF (placental growth factor)
- PIBF1 (progesterone immunomodulatory binding factor 1)
- PLAU (plasminogen activator, urokinase)
- PLSCR1 (phospholipid scramblase 1)
- PTGFR (prostaglandin F receptor)
- REN (renin)
- RIGI (RNA sensor RIG-I)
- RNASE7 (ribonuclease A family member 7)
- RSAD2 (radical S-adenosyl methionine domain containing 2)
- SAMD9 (sterile alpha motif domain containing 9)
- SAMHD1 (SAM and HD domain containing deoxynucleoside triphosphate triphosphohydrolase 1)
- SCGB1A1 (secretoglobin family 1A member 1)
- SFTPD (surfactant protein D)
- TGFB1 (transforming growth factor beta 1)
- THBS1 (thrombospondin 1)
- THBS2 (thrombospondin 2)
- TLR10 (toll like receptor 10)
- TLR2 (toll like receptor 2)
- TLR4 (toll like receptor 4)
- TLR5 (toll like receptor 5)
- TLR6 (toll like receptor 6)
- TLR7 (toll like receptor 7)
- TLR8 (toll like receptor 8)
- TLR9 (toll like receptor 9)
- TNF (tumor necrosis factor)
- TP73 (tumor protein p73)
